Organism: Mus musculus
Source: Mouse Genome Informatics, Mammalian Phenotype annotations of single-gene genotypes

Genes whose perturbation gives this phenotype (277):
- Mtnr1b: Mtnr1b<tm1.1(KOMP)Vlcg>/Mtnr1b<tm1.1(KOMP)Vlcg>
- Ccnd2 (cyclin D2): Ccnd2<tm1b(KOMP)Mbp>/Ccnd2<tm1b(KOMP)Mbp>
- C1qtnf5: C1qtnf5<tm1.1(KOMP)Vlcg>/C1qtnf5<+>
- Duoxa2: Duoxa2<tm1b(KOMP)Wtsi>/Duoxa2<tm1b(KOMP)Wtsi>
- Tg: Tg<m4Btlr>/Tg<m4Btlr>; Tg<em1(IMPC)J>/Tg<em1(IMPC)J>
- Pfkfb2: Pfkfb2<tm1b(KOMP)Wtsi>/Pfkfb2<tm1b(KOMP)Wtsi>
- Ninj2: Ninj2<em1Cqxu>/Ninj2<em1Cqxu> PMID:36504350
- Tspan18: Tspan18<tm1.1(KOMP)Vlcg>/Tspan18<tm1.1(KOMP)Vlcg>
- Prkab1: Prkab1<tm1b(KOMP)Wtsi>/Prkab1<tm1b(KOMP)Wtsi>
- Syce1: Syce1<tm1b(KOMP)Wtsi>/Syce1<tm1b(KOMP)Wtsi>
- Coq6 (coenzyme Q6 monooxygenase): Coq6<tm1b(EUCOMM)Hmgu>/Coq6<+>
- Abhd12b: Abhd12b<em1(IMPC)J>/Abhd12b<em1(IMPC)J>
- Zdhhc2: Zdhhc2<tm1b(KOMP)Wtsi>/Zdhhc2<tm1b(KOMP)Wtsi>
- Sptssb: Sptssb<tm1b(KOMP)Mbp>/Sptssb<tm1b(KOMP)Mbp>
- Agpat4 (1-acylglycerol-3-phosphate O-acyltransferase 4): Agpat4<tm1b(KOMP)Wtsi>/Agpat4<tm1b(KOMP)Wtsi>
- Spryd4: Spryd4<em1(IMPC)Ccpcz>/Spryd4<em1(IMPC)Ccpcz>
- Ube2w: Ube2w<tm1b(EUCOMM)Wtsi>/Ube2w<tm1b(EUCOMM)Wtsi>
- Nol8: Nol8<tm1b(EUCOMM)Hmgu>/Nol8<+>
- Mrpl22: Mrpl22<tm1b(KOMP)Mbp>/Mrpl22<+>
- Ifi205: Ifi205<em1(IMPC)Tcp>/Ifi205<em1(IMPC)Tcp>
- Mgme1: Mgme1<em1(IMPC)J>/Mgme1<em1(IMPC)J>
- Lcn2: Lcn2<tm1Aade>/Lcn2<tm1Aade> PMID:20332347
- Kcnn4: Kcnn4<em1(IMPC)Ccpcz>/Kcnn4<em1(IMPC)Ccpcz>
- Gpnmb: Gpnmb<tm1.1(KOMP)Vlcg>/Gpnmb<+>
- Dnajb3 (DnaJ heat shock protein family (Hsp40) member B3): Dnajb3<tm1.1(KOMP)Vlcg>/Dnajb3<tm1.1(KOMP)Vlcg>
- Pskh1: Pskh1<tm1b(EUCOMM)Wtsi>/Pskh1<+>
- Blcap: Blcap<em1(IMPC)J>/Blcap<em1(IMPC)J>
- Ctsm: Ctsm<tm1(KOMP)Wtsi>/Ctsm<tm1(KOMP)Wtsi>
- Gimap6: Gimap6<tm1b(KOMP)Wtsi>/Gimap6<tm1b(KOMP)Wtsi>
- Ttbk1: Ttbk1<em1(IMPC)J>/Ttbk1<em1(IMPC)J>
- Med11: Med11<tm1.1(KOMP)Vlcg>/Med11<+>
- Fndc4 (fibronectin type III domain containing 4): Fndc4<tm1.1(KOMP)Vlcg>/Fndc4<tm1.1(KOMP)Vlcg>
- Lepr (leptin receptor): Lepr<db-Nokl>/Lepr<db-Nokl> PMID:34390703; Lepr<db>/Lepr<db> PMID:34390703; Lepr<db>/Lepr<db-Nokl> PMID:34390703
- Dlgap2: Dlgap2<em1(IMPC)Mhzh>/Dlgap2<em1(IMPC)Mhzh>
- Taf15: Taf15<em1(IMPC)Mbp>/Taf15<em1(IMPC)Mbp>
- Fbxo11: Fbxo11<tm2b(EUCOMM)Wtsi>/Fbxo11<+>
- Arnt2: Arnt2<em1Btlr>/Arnt2<em1Btlr> PMID:30563851
- Rspo4: Rspo4<tm1a(KOMP)Wtsi>/Rspo4<tm1a(KOMP)Wtsi>
- Upf3b: Upf3b<em1(IMPC)Tcp>/Y; Upf3b<em1(IMPC)Tcp>/Upf3b<em1(IMPC)Tcp>
- Fshr (follicle stimulating hormone receptor): Fshr<tm1(KOMP)Vlcg>/Fshr<tm1(KOMP)Vlcg>
- Ash1l: Ash1l<tm2b(EUCOMM)Hmgu>/Ash1l<+>
- Irag1: Irag1<em1(IMPC)Ccpcz>/Irag1<em1(IMPC)Ccpcz>
- Ylpm1: Ylpm1<tm1b(KOMP)Wtsi>/Ylpm1<+>
- Far2: Far2<tm2b(KOMP)Wtsi>/Far2<tm2b(KOMP)Wtsi>
- C2cd5: C2cd5<Gt(IST12020E4)Tigm>/C2cd5<Gt(IST12020E4)Tigm> PMID:29378832
- Plcz1: Plcz1<em1(IMPC)H>/Plcz1<em1(IMPC)H>
- Tmprss2: Tmprss2<tm2b(EUCOMM)Hmgu>/Tmprss2<tm2b(EUCOMM)Hmgu>
- Gbp2: Gbp2<tm1b(KOMP)Wtsi>/Gbp2<tm1b(KOMP)Wtsi>
- Cul4a: Cul4a<tm1b(EUCOMM)Hmgu>/Cul4a<tm1b(EUCOMM)Hmgu>
- Dnase1l2: Dnase1l2<tm1.1(KOMP)Wtsi>/Dnase1l2<tm1.1(KOMP)Wtsi>
- H1f10: H1f10<tm1.1(KOMP)Vlcg>/H1f10<tm1.1(KOMP)Vlcg>
- Emc4: Emc4<tm1(KOMP)Wtsi>/Emc4<+>
- Stk33: Stk33<em1(IMPC)J>/Stk33<em1(IMPC)J>
- Parp1: Parp1<em1(IMPC)Ccpcz>/Parp1<em1(IMPC)Ccpcz>
- Cldnd2 (claudin domain containing 2): Cldnd2<tm1b(EUCOMM)Hmgu>/Cldnd2<tm1b(EUCOMM)Hmgu>
- Cidec: Cidec<tm1b(EUCOMM)Wtsi>/Cidec<tm1b(EUCOMM)Wtsi>
- Bcl11b: Bcl11b<tm1.1(KOMP)Vlcg>/Bcl11b<+>
- Cdk5rap3: Cdk5rap3<tm1b(EUCOMM)Hmgu>/Cdk5rap3<+>
- Ltbp2: Ltbp2<tm2b(KOMP)Wtsi>/Ltbp2<tm2b(KOMP)Wtsi>
- Epb41l1: Epb41l1<tm1b(EUCOMM)Wtsi>/Epb41l1<tm1b(EUCOMM)Wtsi>
- Mrap2: Mrap2<tm1a(EUCOMM)Wtsi>/Mrap2<tm1a(EUCOMM)Wtsi>
- Tmem240: Tmem240<em1(IMPC)Ccpcz>/Tmem240<em1(IMPC)Ccpcz>
- Fam186b: Fam186b<tm1b(KOMP)Mbp>/Fam186b<tm1b(KOMP)Mbp>
- Ralgapa1: Ralgapa1<tm1.1Schen>/Ralgapa1<tm1.1Schen> PMID:30989113
- Cep57l1: Cep57l1<tm1b(KOMP)Wtsi>/Cep57l1<+>
- Pitx3: Pitx3<tm1.1(KOMP)Vlcg>/Pitx3<tm1.1(KOMP)Vlcg>
- Xkr5: Xkr5<tm1b(KOMP)Mbp>/Xkr5<tm1b(KOMP)Mbp>
- 2010003K11Rik (RIKEN cDNA 2010003K11 gene): 2010003K11Rik<em1Cya>/2010003K11Rik<em1Cya> PMID:35093589
- Pparg: Pparg<tm1b(KOMP)Wtsi>/Pparg<+>
- Qsox2: Qsox2<em1(IMPC)Kmpc>/Qsox2<em1(IMPC)Kmpc>
- Slc25a46: Slc25a46<em1(IMPC)J>/Slc25a46<+>
- Alx3: Alx3<tm1Hubr>/Alx3<tm1Hubr> PMID:21104068
- Appl1: Appl1<Gt(RRS819)Byg>/Appl1<Gt(RRS819)Byg> PMID:24813896
- Bscl2: Bscl2<tm1b(EUCOMM)Hmgu>/Bscl2<tm1b(EUCOMM)Hmgu>
- Ing5: Ing5<em1(IMPC)J>/Ing5<em1(IMPC)J>
- Nrde2: Nrde2<tm2a(KOMP)Wtsi>/Nrde2<+>
- Washc4: Washc4<em1(IMPC)J>/Washc4<+>
- Bag2: Bag2<em1(IMPC)J>/Bag2<em1(IMPC)J>
- Ccdc51: Ccdc51<em1(IMPC)J>/Ccdc51<em1(IMPC)J>
- Nrsn1: Nrsn1<tm1.1(KOMP)Vlcg>/Nrsn1<tm1.1(KOMP)Vlcg>
- Dhx30: Dhx30<tm1.1(KOMP)Vlcg>/Dhx30<+>
- Lonrf2: Lonrf2<em2(IMPC)H>/Lonrf2<em2(IMPC)H>
- Ogn: Ogn<tm1b(KOMP)Wtsi>/Ogn<tm1b(KOMP)Wtsi>
- Ncoa5 (nuclear receptor coactivator 5): Ncoa5<tm1Hxia>/Ncoa5<+> PMID:24332041
- Mlx: Mlx<tm1.1(KOMP)Vlcg>/Mlx<tm1.1(KOMP)Vlcg>
- Fbf1: Fbf1<tm1a(EUCOMM)Wtsi>/Fbf1<tm1a(EUCOMM)Wtsi>
- Stk38 (serine/threonine kinase 38): Stk38<tm1b(KOMP)Wtsi>/Stk38<+>
- Cenpe: Cenpe<tm1b(EUCOMM)Hmgu>/Cenpe<+>
- Abi2: Abi2<tm1b(EUCOMM)Wtsi>/Abi2<tm1b(EUCOMM)Wtsi>
- Tns3 (tensin 3): Tns3<em1(IMPC)Bay>/Tns3<+>
- Pycr2: Pycr2<tm1a(EUCOMM)Wtsi>/Pycr2<tm1a(EUCOMM)Wtsi>
- Cyp17a1: Cyp17a1<tm1b(EUCOMM)Wtsi>/Cyp17a1<tm1b(EUCOMM)Wtsi>
- Cxcr1: Cxcr1<tm1a(EUCOMM)Wtsi>/Cxcr1<tm1a(EUCOMM)Wtsi>
- Duox2: Duox2<em1(IMPC)Mbp>/Duox2<em1(IMPC)Mbp>
- Marchf6: Marchf6<tm1b(EUCOMM)Hmgu>/Marchf6<tm1b(EUCOMM)Hmgu>
- Nat8f2: Nat8f2<tm1.1(KOMP)Vlcg>/Nat8f2<tm1.1(KOMP)Vlcg>
- Cox7c: Cox7c<tm1b(KOMP)Mbp>/Cox7c<+>
- Btg2: Btg2<tm1b(KOMP)Mbp>/Btg2<tm1b(KOMP)Mbp>
- Agl: Agl<tm1b(EUCOMM)Wtsi>/Agl<tm1b(EUCOMM)Wtsi>
- Lamp5: Lamp5<em1(IMPC)J>/Lamp5<em1(IMPC)J>
- Shisal1: Shisal1<em1(IMPC)Ccpcz>/Shisal1<em1(IMPC)Ccpcz>
- Gngt2: Gngt2<em1(IMPC)Bay>/Gngt2<em1(IMPC)Bay>
- Aldh1b1: Aldh1b1<tm1Vvas>/Aldh1b1<tm1Vvas> PMID:26086111
- Grik3: Grik3<em1(IMPC)Mbp>/Grik3<em1(IMPC)Mbp>
- Cyp4f16: Cyp4f16<tm1b(KOMP)Wtsi>/Cyp4f16<tm1b(KOMP)Wtsi>
- mpc231H: mpc231H/mpc231H PMID:27534441
- Mocs2: Mocs2<tm1b(EUCOMM)Wtsi>/Mocs2<+>
- Trip13: Trip13<tm1.1(KOMP)Vlcg>/Trip13<tm1.1(KOMP)Vlcg>
- Glp1r: Glp1r<tm1b(KOMP)Mbp>/Glp1r<tm1b(KOMP)Mbp>
- Eif4g1: Eif4g1<em1(IMPC)Hmgu>/Eif4g1<+>
- Cinp: Cinp<tm1.1(KOMP)Vlcg>/Cinp<+>
- Ipo11: Ipo11<tm1.1(KOMP)Vlcg>/Ipo11<+>
- Psg22: Psg22<em1(IMPC)Wtsi>/Psg22<em1(IMPC)Wtsi>
- Kbtbd2: Kbtbd2<m1Btlr>/Kbtbd2<m1Btlr> PMID:27708159; Kbtbd2<em1Btlr>/Kbtbd2<em1Btlr> PMID:27708159
- Gck: Gck<em1(IMPC)H>/Gck<+>
- Slc39a4: Slc39a4<tm1.1(KOMP)Wtsi>/Slc39a4<+>
- Cyp4b1: Cyp4b1<tm1b(KOMP)Wtsi>/Cyp4b1<tm1b(KOMP)Wtsi>
- Zfp251 (zinc finger protein 251): Zfp251<em1Hgseo>/Zfp251<em1Hgseo> PMID:36565788
- Trim37: Trim37<Gt(RRO307)Byg>/Trim37<Gt(RRO307)Byg> PMID:27044324
- Knstrn: Knstrn<tm1b(KOMP)Wtsi>/Knstrn<tm1b(KOMP)Wtsi>
- Enho: Enho<tm1.1Butl>/Enho<tm1.1Butl> PMID:22318315
- Ppp6c: Ppp6c<tm1b(EUCOMM)Hmgu>/Ppp6c<+>
- Strn3: Strn3<tm1b(KOMP)Wtsi>/Strn3<+>
- Mettl18: Mettl18<em1(IMPC)J>/Mettl18<em1(IMPC)J>
- Cfb: Cfb<tm1.1(KOMP)Wtsi>/Cfb<tm1.1(KOMP)Wtsi>
- Rad1: Rad1<tm1b(KOMP)Wtsi>/Rad1<+>
- Dynlrb2 (dynein light chain roadblock-type 2): Dynlrb2<tm1a(KOMP)Wtsi>/Dynlrb2<+>
- Angptl3: Angptl3<tm2b(KOMP)Wtsi>/Angptl3<tm2b(KOMP)Wtsi>
- Iqsec3: Iqsec3<tm3b(KOMP)Wtsi>/Iqsec3<tm3b(KOMP)Wtsi>
- Gdpd2 (glycerophosphodiester phosphodiesterase domain containing 2): Gdpd2<tm1a(KOMP)Wtsi>/Y
- Crx: Crx<em1(IMPC)Ccpcz>/Crx<em1(IMPC)Ccpcz>
- Slc30a2: Slc30a2<em1(IMPC)Tcp>/Slc30a2<+>
- Vkorc1l1: Vkorc1l1<em1(IMPC)J>/Vkorc1l1<em1(IMPC)J>
- Hspb3: Hspb3<tm1.1(KOMP)Vlcg>/Hspb3<tm1.1(KOMP)Vlcg>
- Lep: Lep<ob>/Lep<ob> PMID:25144618
- Plaat3: Plaat3<tm1.1Hsul>/Plaat3<tm1.1Hsul> PMID:19136964
- Pdp1: Pdp1<em1(IMPC)Mbp>/Pdp1<em1(IMPC)Mbp>
- Hnf1b (HNF1 homeobox B): Hnf1b<tm2Ics>/Hnf1b<+> PMID:33527355
- Uchl4: Uchl4<em1(IMPC)Ccpcz>/Uchl4<em1(IMPC)Ccpcz>
- Stx19: Stx19<tm1.1(KOMP)Vlcg>/Stx19<tm1.1(KOMP)Vlcg>
- Rin3: Rin3<tm1.1(KOMP)Vlcg>/Rin3<tm1.1(KOMP)Vlcg>
- Evl: Evl<tm1b(KOMP)Wtsi>/Evl<tm1b(KOMP)Wtsi>
- Slc50a1 (solute carrier family 50 (sugar transporter), member 1): Slc50a1<tm1.1(KOMP)Vlcg>/Slc50a1<tm1.1(KOMP)Vlcg>
- Gpatch4: Gpatch4<em1(IMPC)Ccpcz>/Gpatch4<em1(IMPC)Ccpcz>
- Arel1 (apoptosis resistant E3 ubiquitin protein ligase 1): Arel1<tm1b(EUCOMM)Hmgu>/Arel1<tm1b(EUCOMM)Hmgu>
- Btbd9 (BTB domain containing 9): Btbd9<tm1b(EUCOMM)Wtsi>/Btbd9<tm1b(EUCOMM)Wtsi>
- Dnajc5g: Dnajc5g<tm1.1(KOMP)Vlcg>/Dnajc5g<+>
- Or5b112: Or5b112<em1(IMPC)Hmgu>/Or5b112<em1(IMPC)Hmgu>
- Daam2: Daam2<tm1a(KOMP)Wtsi>/Daam2<tm1a(KOMP)Wtsi>
- Elovl5: Elovl5<em1(IMPC)Tcp>/Elovl5<em1(IMPC)Tcp>
- Trim39: Trim39<tm1b(EUCOMM)Hmgu>/Trim39<tm1b(EUCOMM)Hmgu>
- Kctd7 (potassium channel tetramerisation domain containing 7): Kctd7<em2(IMPC)Bay>/Kctd7<em2(IMPC)Bay>
- Atp5mc2: Atp5mc2<tm2b(EUCOMM)Hmgu>/Atp5mc2<+>
- Trpc4ap: Trpc4ap<em1Cya>/Trpc4ap<em1Cya> PMID:30765221
- Loxl1: Loxl1<tm1.1(KOMP)Vlcg>/Loxl1<+>
- Ap3s1 (adaptor-related protein complex 3, sigma 1 subunit): Ap3s1<tm1b(EUCOMM)Hmgu>/Ap3s1<tm1b(EUCOMM)Hmgu>
- Bach1 (BTB and CNC homology 1, basic leucine zipper transcription factor 1): Bach1<tm1.1(KOMP)Vlcg>/Bach1<+>
- Prdx3: Prdx3<tm1Hjha>/Prdx3<tm1Hjha> PMID:21902452
- Kcnh6: Kcnh6<em1Jkya>/Kcnh6<em1Jkya> PMID:30590050; Kcnh6<em2Jkya>/Kcnh6<em2Jkya> PMID:30590050
- Stx16: Stx16<tm1b(KOMP)Wtsi>/Stx16<tm1b(KOMP)Wtsi>
- Ppp2r2b: Ppp2r2b<tm1b(KOMP)Wtsi>/Ppp2r2b<tm1b(KOMP)Wtsi>
- Ap4e1: Ap4e1<tm1b(KOMP)Wtsi>/Ap4e1<tm1b(KOMP)Wtsi>
- Aspa (aspartoacylase): Aspa<tm1b(EUCOMM)Wtsi>/Aspa<tm1b(EUCOMM)Wtsi>
- Sack1d (scaffolding CK1 anchoring protein D): Fam83d<em1(IMPC)Ccpcz>/Fam83d<em1(IMPC)Ccpcz>
- Aifm3: Aifm3<em1(IMPC)Rbrc>/Aifm3<em1(IMPC)Rbrc>
- Mfap2: Mfap2<tm1a(KOMP)Wtsi>/Mfap2<tm1a(KOMP)Wtsi> PMID:27445989
- Lcp1: Lcp1<tm1e.1(KOMP)Wtsi>/Lcp1<+>
- Cacna2d1: Cacna2d1<em1(IMPC)Mbp>/Cacna2d1<em1(IMPC)Mbp>
- Kntc1 (kinetochore associated 1): Kntc1<tm1b(EUCOMM)Hmgu>/Kntc1<+>
- Dnajb7 (DnaJ heat shock protein family (Hsp40) member B7): Dnajb7<tm1.1(KOMP)Vlcg>/Dnajb7<tm1.1(KOMP)Vlcg>
- Laptm4a: Laptm4a<tm1b(EUCOMM)Hmgu>/Laptm4a<tm1b(EUCOMM)Hmgu>
- Snca: Snca<em1(IMPC)H>/Snca<em1(IMPC)H>
- Nxn: Nxn<em1(IMPC)J>/Nxn<+>
- Zfp616 (zinc finger protein 616): Zfp616<tm1b(KOMP)Wtsi>/Zfp616<tm1b(KOMP)Wtsi>
- Zfp36: Zfp36<tm1(KOMP)Vlcg>/Zfp36<+>
- Rnf216: Rnf216<tm1b(EUCOMM)Wtsi>/Rnf216<tm1b(EUCOMM)Wtsi>
- Nek2: Nek2<tm1b(KOMP)Wtsi>/Nek2<tm1b(KOMP)Wtsi>
- Mss51: Mss51<tm1(KOMP)Vlcg>/Mss51<tm1(KOMP)Vlcg> PMID:29913553
- Dnajc30: Dnajc30<tm1.1(KOMP)Vlcg>/Dnajc30<tm1.1(KOMP)Vlcg>
- Dmwd: Dmwd<em1(IMPC)J>/Dmwd<em1(IMPC)J>
- Wdr6: Wdr6<em1(IMPC)J>/Wdr6<em1(IMPC)J>
- Hsf5: Hsf5<em1(IMPC)J>/Hsf5<em1(IMPC)J>
- Cpe: Cpe<tm1b(EUCOMM)Hmgu>/Cpe<tm1b(EUCOMM)Hmgu>
- Cyb561a3: Cyb561a3<tm2b(EUCOMM)Hmgu>/Cyb561a3<tm2b(EUCOMM)Hmgu>
- Dbn1: Dbn1<tm1b(KOMP)Wtsi>/Dbn1<+>
- Ptch2: Ptch2<tm3b(EUCOMM)Hmgu>/Ptch2<tm3b(EUCOMM)Hmgu>
- Hsd17b8: Hsd17b8<em1(IMPC)J>/Hsd17b8<em1(IMPC)J>
- Cdc20: Cdc20<tm1.1(KOMP)Vlcg>/Cdc20<+>
- Col18a1: Col18a1<tm1.1(KOMP)Vlcg>/Col18a1<tm1.1(KOMP)Vlcg>
- Adora2b (adenosine A2b receptor): Adora2b<tm1.1(KOMP)Vlcg>/Adora2b<+>
- Myh10 (myosin, heavy polypeptide 10, non-muscle): Myh10<em1(IMPC)J>/Myh10<+>
- Asb7: Asb7<em1(IMPC)Ccpcz>/Asb7<em1(IMPC)Ccpcz>
- Impact: Impact<em1(IMPC)Ccpcz>/Impact<em1(IMPC)Ccpcz>
- Slc44a4: Slc44a4<tm1b(EUCOMM)Hmgu>/Slc44a4<tm1b(EUCOMM)Hmgu>
- Pate4: Pate4<tm1.1(KOMP)Mbp>/Pate4<tm1.1(KOMP)Mbp>
- Arl8b: Arl8b<tm1.1(NCOM)Mfgc>/Arl8b<+>
- Exosc3 (exosome component 3): Exosc3<tm1.1(KOMP)Vlcg>/Exosc3<+>
- Cdc34: Cdc34<tm1.1(KOMP)Mbp>/Cdc34<+>
- Ccdc120: Ccdc120<tm1.1(KOMP)Vlcg>/Ccdc120<tm1.1(KOMP)Vlcg>
- Sfxn1: Sfxn1<tm1b(EUCOMM)Wtsi>/Sfxn1<tm1b(EUCOMM)Wtsi>
- Mcu: Mcu<tm1b(EUCOMM)Hmgu>/Mcu<+>
- Tmprss6: Tmprss6<tm1b(EUCOMM)Wtsi>/Tmprss6<tm1b(EUCOMM)Wtsi>
- Pcgf1: Pcgf1<tm1.1(KOMP)Vlcg>/Pcgf1<+>
- Pudp: Pudp<tm1.1(KOMP)Vlcg>/Pudp<tm1.1(KOMP)Vlcg>
- Alms1: Alms1<m3Btlr>/Alms1<m3Btlr>
- Hipk3: Hipk3<tm1b(EUCOMM)Hmgu>/Hipk3<tm1b(EUCOMM)Hmgu>
- Slc2a2: Slc2a2<tm1b(KOMP)Wtsi>/Slc2a2<+>
- A830018L16Rik (RIKEN cDNA A830018L16 gene): A830018L16Rik<em1(IMPC)Mbp>/A830018L16Rik<em1(IMPC)Mbp>
- Prss8: Prss8<tm1b(EUCOMM)Hmgu>/Prss8<+>
- Mettl6: Mettl6<em1(IMPC)J>/Mettl6<em1(IMPC)J>
- Rilpl1: Rilpl1<tm1b(EUCOMM)Hmgu>/Rilpl1<tm1b(EUCOMM)Hmgu>
- Gigyf2: Gigyf2<tm1b(EUCOMM)Wtsi>/Gigyf2<tm1b(EUCOMM)Wtsi>
- Mbd6: Mbd6<tm1.1(KOMP)Vlcg>/Mbd6<+>
- Atr: Atr<tm1b(KOMP)Wtsi>/Atr<+>
- Cyp19a1: Cyp19a1<tm1b(EUCOMM)Hmgu>/Cyp19a1<tm1b(EUCOMM)Hmgu>
- Atf2: Atf2<tm1b(EUCOMM)Hmgu>/Atf2<+>
- Insig1 (insulin induced gene 1): Insig1<em1(IMPC)Ccpcz>/Insig1<em1(IMPC)Ccpcz>
- Zfp787: Zfp787<em1(IMPC)J>/Zfp787<em1(IMPC)J>
- Pdia6: Pdia6<em1Btlr>/Pdia6<m1Btlr> PMID:31985756
- Lpar1 (lysophosphatidic acid receptor 1): Lpar1<tm1b(EUCOMM)Wtsi>/Lpar1<+>
- Abcd3: Abcd3<em1(IMPC)J>/Abcd3<em1(IMPC)J>
- Trappc9: Trappc9<tm1a(EUCOMM)Wtsi>/Trappc9<tm1a(EUCOMM)Wtsi>
- Gfpt2: Gfpt2<tm1b(EUCOMM)Wtsi>/Gfpt2<tm1b(EUCOMM)Wtsi>
- Letmd1: Letmd1<em1(IMPC)Kmpc>/Letmd1<em1(IMPC)Kmpc>
- Efna5: Efna5<tm1b(EUCOMM)Wtsi>/Efna5<tm1b(EUCOMM)Wtsi>
- Pcsk5: Pcsk5<tm1b(KOMP)Mbp>/Pcsk5<+>
- Ankib1: Ankib1<tm1b(EUCOMM)Hmgu>/Ankib1<tm1b(EUCOMM)Hmgu>
- Spag4 (sperm associated antigen 4): Spag4<tm1.1(KOMP)Mbp>/Spag4<tm1.1(KOMP)Mbp>
- Nrcam: Nrcam<tm2e.1(KOMP)Wtsi>/Nrcam<+>
- Gpr142: Gpr142<tm1Lex>/Gpr142<tm1Lex> PMID:27322810
- Marchf3: Marchf3<tm1b(EUCOMM)Hmgu>/Marchf3<tm1b(EUCOMM)Hmgu>
- mpc234H: mpc234H/mpc234H PMID:27534441
- Arrdc1: Arrdc1<tm1.1(KOMP)Vlcg>/Arrdc1<+>
- Baiap2l1: Baiap2l1<tm1Zgh>/Baiap2l1<tm1Zgh> PMID:23896986
- Herc1: Herc1<em3(IMPC)Wtsi>/Herc1<em3(IMPC)Wtsi>
- Wdr36 (WD repeat domain 36): Wdr36<tm1.1(KOMP)Vlcg>/Wdr36<+>
- Ppp2r1b: Ppp2r1b<tm1b(EUCOMM)Wtsi>/Ppp2r1b<tm1b(EUCOMM)Wtsi>
- Atp2a2: Atp2a2<tm1b(EUCOMM)Hmgu>/Atp2a2<+>
- Faah: Faah<em1(IMPC)H>/Faah<em1(IMPC)H>
- Nudt13: Nudt13<tm2b(EUCOMM)Hmgu>/Nudt13<tm2b(EUCOMM)Hmgu>
- Rilpl2: Rilpl2<tm1b(KOMP)Wtsi>/Rilpl2<tm1b(KOMP)Wtsi>
- Rab11fip1: Rab11fip1<em1(IMPC)Bay>/Rab11fip1<em1(IMPC)Bay>
- Nsun5: Nsun5<tm2b(EUCOMM)Wtsi>/Nsun5<tm2b(EUCOMM)Wtsi>
- Hycc1: Hycc1<em1(IMPC)Ccpcz>/Hycc1<em1(IMPC)Ccpcz>
- Sox30 (SRY (sex determining region Y)-box 30): Sox30<tm1b(KOMP)Wtsi>/Sox30<tm1b(KOMP)Wtsi>
- Nae1: Nae1<tm1b(EUCOMM)Wtsi>/Nae1<+>
- Insm2: Insm2<em1Tcai>/Insm2<em1Tcai> PMID:30359270
- Farp1: Farp1<tm1b(EUCOMM)Hmgu>/Farp1<tm1b(EUCOMM)Hmgu>
- Pdpr: Pdpr<tm1b(EUCOMM)Wtsi>/Pdpr<tm1b(EUCOMM)Wtsi>
- Cd33: Cd33<tm1.1(KOMP)Vlcg>/Cd33<tm1.1(KOMP)Vlcg>
- Sebox: Sebox<em1(IMPC)J>/Sebox<em1(IMPC)J>
- Igsf11: Igsf11<tm1b(KOMP)Wtsi>/Igsf11<tm1b(KOMP)Wtsi>
- Zgpat: Zgpat<tm1b(EUCOMM)Hmgu>/Zgpat<tm1b(EUCOMM)Hmgu>
- Chrdl1: Chrdl1<em1(IMPC)H>/Chrdl1<em1(IMPC)H>
- Clcnkb: Clcnkb<em1(IMPC)Mbp>/Clcnkb<em1(IMPC)Mbp>
- Ercc5: Ercc5<tm2b(EUCOMM)Hmgu>/Ercc5<+>
- Fnip1: Fnip1<em1(IMPC)Ccpcz>/Fnip1<em1(IMPC)Ccpcz>; Fnip1<em1(IMPC)Ccpcz>/Fnip1<+>
- Rnf123: Rnf123<em1(IMPC)J>/Rnf123<em1(IMPC)J>
- Nagk: Nagk<tm1b(EUCOMM)Hmgu>/Nagk<tm1b(EUCOMM)Hmgu>
- Pacsin2: Pacsin2<tm1b(EUCOMM)Hmgu>/Pacsin2<tm1b(EUCOMM)Hmgu>
- Spart (spartin): Spart<tm2b(EUCOMM)Hmgu>/Spart<tm2b(EUCOMM)Hmgu>
- Eif4g2: Eif4g2<tm1b(KOMP)Wtsi>/Eif4g2<+>
- Cep126: Cep126<tm1b(KOMP)Mbp>/Cep126<tm1b(KOMP)Mbp>
- Bbs5: Bbs5<tm1b(EUCOMM)Wtsi>/Bbs5<tm1b(EUCOMM)Wtsi>
- Pip4k2c: Pip4k2c<tm1b(KOMP)Wtsi>/Pip4k2c<tm1b(KOMP)Wtsi>
- Tnks: Tnks<em1(IMPC)Hmgu>/Tnks<em1(IMPC)Hmgu>
- Vwa8: Vwa8<tm1b(EUCOMM)Wtsi>/Vwa8<tm1b(EUCOMM)Wtsi>
- Macrod2: Macrod2<tm1.1(KOMP)Vlcg>/Macrod2<+>; Macrod2<tm1.1(KOMP)Vlcg>/Macrod2<tm1.1(KOMP)Vlcg>
- Abca7: Abca7<tm2b(EUCOMM)Hmgu>/Abca7<tm2b(EUCOMM)Hmgu>
- Cand1: Cand1<em1(IMPC)Mbp>/Cand1<+>
- Lbp: Lbp<tm1b(EUCOMM)Hmgu>/Lbp<tm1b(EUCOMM)Hmgu>
- Uri1 (URI1, prefoldin-like chaperone): Uri1<tm1a(EUCOMM)Wtsi>/Uri1<tm1a(EUCOMM)Wtsi>
- Abtb1: Abtb1<em1(IMPC)Ccpcz>/Abtb1<em1(IMPC)Ccpcz>
- Siva1: Siva1<tm1b(EUCOMM)Hmgu>/Siva1<tm1b(EUCOMM)Hmgu>
- Gad2: Gad2<tm1b(EUCOMM)Wtsi>/Gad2<tm1b(EUCOMM)Wtsi>
- Sdhb (succinate dehydrogenase complex, subunit B, iron sulfur (Ip)): Sdhb<tm1b(EUCOMM)Hmgu>/Sdhb<+>
- Kcnh3: Kcnh3<tm1.1(KOMP)Vlcg>/Kcnh3<tm1.1(KOMP)Vlcg>

Phenotype: increased fasting circulating glucose level
increase in the amount of glucose in the blood at some defined time point after eating compared to controls
Identifier: MP:0013279
Synonyms: increased fasted circulating glucose level
Parent terms: is a increased circulating glucose level; is a abnormal fasting circulating glucose level
